KEGG_NATURAL_KILLER_CELL_MEDIATED_CYTOTOXICITY
Homo sapiens, MSigDB 2026.2.Hs, KEGG legacy pathways

Natural killer cell mediated cytotoxicity. Natural killer (NK) cells are lymphocytes of the innate immune system that are involved in early defenses against both allogeneic (nonself) cells and autologous cells undergoing various forms of stress, such as infection with viruses, bacteria, or parasites or malignant transformation. Although NK cells do not express classical antigen receptors of the immunoglobulin gene family, such as the antibodies produced by B cells or the T cell receptor expressed by T cells, they are equipped with various receptors whose engagement allows them to discriminate between target and nontarget cells. Activating receptors bind ligands on the target cell surface and trigger NK cell activation and target cell lysis. However Inhibitory receptors recognize MHC class I molecules (HLA) and inhibit killing by NK cells by overruling the actions of the activating receptors. This inhibitory signal is lost when the target cells do not express MHC class I and perhaps also in cells infected with virus, which might inhibit MHC class I exprssion or alter its conformation. The mechanism of NK cell killing is the same as that used by the cytotoxic T cells generated in an adaptive immune response; cytotoxic granules are released onto the surface of the bound target cell, and the effector proteins they contain penetrate the cell membrane and induce programmed cell death.

Exact source: hsa04650

Members (137):
KRAS, VAV1, SHC4, NRAS, GRB2, IFNA2, IFNA14, HCST, PIK3R1, IFNA1, KIR2DL5A, CHP1, PPP3R2, HLA-E, FASLG, PAK1, ULBP1, NFAT5, KLRC3, IFNA8, IFNA13, IFNA17, NFATC2, PRKCA, TNFRSF10C,
MAPK1, CD244, TNFSF10, PRF1, MAP2K1, PIK3CD, IFNA5, RAC1, MICA, PRKCG, HLA-B, RAET1L, MAP2K2, RAC2, SYK, SH2D1B, TNFRSF10B, ZAP70, IFNGR1, KIR2DL1, TNFRSF10D, KIR2DL3, KIR2DS5, LCP2, PIK3R3,
ULBP2, GZMB, FAS, RAC3, NFATC1, NFATC3, RAF1, KIR2DL2, PIK3CG, IFNGR2, PIK3R2, KIR2DS4, SHC3, HLA-C, CHP2, BRAF, SH3BP2, SOS1, IFNA4, ITGB2, FCER1G, FYN, PIK3CA, NCR2, RAET1E,
KIR3DL1, CD247, SHC1, CSF2, PRKCB, PIK3R5, MICB, PTK2B, ULBP3, IFNA7, HLA-G, IFNA16, LAT, IFNA21, PPP3CC, PLCG2, ARAF, CASP3, NCR3, ITGAL, VAV3, MAPK3, IFNAR2, NCR1, KIR2DL4,
PPP3CB, KLRD1, PIK3CB, TNF, NFATC4, PPP3CA, KLRC2, PLCG1, IFNG, RAET1G, HRAS, IFNAR1, KIR3DL2, IFNA10, KLRK1, SHC2, FCGR3B, ICAM1, VAV2, IFNA6, IFNB1, ICAM2, SH2D1A, CD48, KIR2DS3,
FCGR3A, BID, SOS2, KLRC1, HLA-A, TYROBP, KIR2DS1, PTPN6, PPP3R1, PTPN11, TNFRSF10A, LCK
